GO Molecular Function Annotations 2015
Organism: Homo sapiens
Source: Harmonizome

PCYOX1, PCYOX1L (prenylcysteine oxidase activity; Catalysis of the reaction: S-prenyl-L-cysteine + O2 + H2O = a prenal + L-cysteine + H2O2. (Gene Ontology, GO_0001735))
EXT1, EXT2, EXTL1 (glucuronosyl-n-acetylglucosaminyl-proteoglycan 4-alpha-n-acetylglucosaminyltransferase activity; Catalysis of the reaction: beta-D-glucuronosyl-(1,4)-N-acetyl-alpha-D-glucosaminyl-proteoglycan + UDP-N-acetyl-D-glucosamine = N-acetyl-alpha-D-glucosaminyl-(1,4)-beta-D-glucuronosyl-(1,4)-N-acetyl-alpha-D-glucosaminyl-proteoglycan + UDP. (Gene Ontology, GO_0050508))
XRN2 (5'-3' exoribonuclease activity; Catalysis of the sequential cleavage of mononucleotides from a free 5' terminus of an RNA molecule. (Gene Ontology, GO_0004534))
ADSL ((s)-2-(5-amino-1-(5-phospho-d-ribosyl)imidazole-4-carboxamido)succinate amp-lyase (fumarate-forming) activity; Catalysis of the reaction: (S)-2-(5-amino-1-(5-phospho-D-ribosyl)imidazole-4-carboxamido)succinate = fumarate + 5-amino-1-(5-phospho-D-ribosyl)imidazole-4-carboxamide. (Gene Ontology, GO_0070626))
SULT1A1, SULT1E1, SULT2B1 (steroid sulfotransferase activity; Catalysis of the reaction: 3'-phosphoadenosine 5'-phosphosulfate + a phenolic steroid = adenosine 3',5'-bisphosphate + steroid O-sulfate. (Gene Ontology, GO_0050294))
FUCA1, FUCA2 (alpha-l-fucosidase activity; Catalysis of the reaction: an alpha-L-fucoside + H2O = an alcohol + L-fucose. (Gene Ontology, GO_0004560))
RBPJ (recombinase activity; Catalysis of the identification and base-pairing of homologous sequences between single-stranded DNA and double-stranded DNA. (Gene Ontology, GO_0000150))
SLC6A6 (taurine:sodium symporter activity; Catalysis of the transfer of a solute or solutes from one side of a membrane to the other according to the reaction: taurine(out) + Na+(out) = taurine(in) + Na+(in). (Gene Ontology, GO_0005369))
ARSB, GALNS (n-acetylgalactosamine-4-sulfatase activity; Catalysis of the hydrolysis of the 4-sulfate groups of the N-acetyl-D-galactosamine 4-sulfate units of chondroitin sulfate and dermatan sulfate. (Gene Ontology, GO_0003943))
DNPH1 (nucleoside deoxyribosyltransferase activity; Catalysis of the reaction: 2-deoxy-D-ribosyl-base1 + base2 = 2-deoxy-D-ribosyl-base2 + base1. (Gene Ontology, GO_0050144))
ALAD (porphobilinogen synthase activity; Catalysis of the reaction: 2 5-aminolevulinate = 2 H(2)O + H(+) + porphobilinogen. (Gene Ontology, GO_0004655))
PADI1, PADI2, PADI3, PADI4, PADI6 (protein-arginine deiminase activity; Catalysis of the reaction: protein L-arginine + H2O = protein L-citrulline + NH3. (Gene Ontology, GO_0004668))
PEMT (phosphatidyl-n-dimethylethanolamine n-methyltransferase activity; Catalysis of the reaction: S-adenosyl-L-methionine + phosphatidyl-N-dimethylethanolamine = S-adenosyl-L-homocysteine + phosphatidylcholine. (Gene Ontology, GO_0080101))
IL6ST, LIFR, OSMR (oncostatin-m receptor activity; Combining with oncostatin-M and transmitting the signal from one side of the membrane to the other to initiate a change in cell activity. (Gene Ontology, GO_0004924))
AOC2, AOC3 (aminoacetone:oxygen oxidoreductase(deaminating) activity; Catalysis of the reaction: aminoacetone + H2O + O2 = methylglyoxal + NH3 + hydrogen peroxide + H+. (Gene Ontology, GO_0052594))
NMT1, NMT2 (glycylpeptide n-tetradecanoyltransferase activity; Catalysis of the reaction: tetradecanoyl-CoA + glycyl-peptide = CoA + N-tetradecanoylglycyl-peptide. (Gene Ontology, GO_0004379))
FDFT1 (squalene synthase activity; Catalysis of the reaction: presqualene diphosphate + NADPH = squalene + NADP+ + diphosphate. (Gene Ontology, GO_0051996))
HLCS (biotin-[acetyl-coa-carboxylase] ligase activity; Catalysis of the reaction: ATP + biotin + apo-(acetyl-CoA:carbon-dioxide ligase (ADP forming)) = AMP + diphosphate + (acetyl-CoA:carbon-dioxide ligase (ADP forming)). (Gene Ontology, GO_0004077))
ACOT8, BAAT (medium-chain acyl-coa hydrolase activity; Catalysis of the reaction: H2O + a medium-chain acyl-CoA = a medium-chain carboxylate + CoA. A medium chain is a chain of between eight and twelve carbons in length. (Gene Ontology, GO_0052815))
FASN, OLAH (acyl-[acyl-carrier-protein] hydrolase activity; Catalysis of the reaction: acyl-[acyl-carrier protein] + H2O = [acyl-carrier protein] + a fatty acid. (Gene Ontology, GO_0016297))
NUDT1 (atp diphosphatase activity; Catalysis of the reaction: ATP + H2O = AMP + diphosphate. (Gene Ontology, GO_0047693))
TTLL3 (protein-glycine ligase activity, initiating; Catalysis of the posttranslational transfer of a glycine residue to the gamma-carboxyl group(s) of one or more specific glutamate residues on a target protein. (Gene Ontology, GO_0070736))
IL20 (interleukin-20 receptor binding; Interacting selectively and non-covalently with the interleukin-20 receptor. (Gene Ontology, GO_0045517))
DLST (s-succinyltransferase activity; Catalysis of the transfer of a succinyl group to a sulfur atom on the acceptor molecule. (Gene Ontology, GO_0016751))
MOCS3 (urm1 activating enzyme activity; Catalysis of the activation of the small ubiquitin-related modifier URM1, through the formation of an ATP-dependent high-energy thiolester bond. (Gene Ontology, GO_0042292))
HS3ST3A1, HS3ST3B1 ([heparan sulfate]-glucosamine 3-sulfotransferase 3 activity; Catalysis of the reaction: 3'-phosphoadenylyl sulfate + [heparan sulfate]-glucosamine = adenosine 3',5'-bisphosphate + [heparan sulfate]-glucosamine 3-sulfate. (Gene Ontology, GO_0033872))
PGS1 (cdp-diacylglycerol-glycerol-3-phosphate 3-phosphatidyltransferase activity; Catalysis of the reaction: sn-glycerol 3-phosphate + CDP-diacylglycerol = 3-(3-sn-phosphatidyl)-sn-glycerol 1-phosphate + CMP + H(+). (Gene Ontology, GO_0008444))
LPO (thiocyanate peroxidase activity; Catalysis of the reaction: thiocyanate (SCN-) + hydrogen peroxide (H2O2) = hypothiocyanite (OSCN-) + 2 H2O. Catalyzes the hydrogen peroxide oxidation of thiocyanate. (Gene Ontology, GO_0036393))
NTRK1, NTRK2, NTRK3, SORT1 (neurotrophin receptor activity; Combining with a neurotrophin, any of a family of growth factors that prevent apoptosis in neurons and promote nerve growth, and transmitting the signal to initiate a change in cell activity. (Gene Ontology, GO_0005030))
HMGCR (hydroxymethylglutaryl-coa reductase activity; Catalysis of the reaction: (R)-mevalonate + CoA + 2 NAD(+) = (S)-3-hydroxy-3-methylglutaryl-CoA + 2 H(+) + 2 NADH. (Gene Ontology, GO_0042282))
